Term: histiocytic lymphoma cell
Species: Homo sapiens
Database: TISSUES (Jensen lab), knowledge channel; confidence from 1 to 5
Description: The most common aggressive form of non-Hodgkin lymphoma. It occurs in both diffuse and nodular form. The large cells may have cleaved and non-cleaved nuclei.
Identifier: BTO:0001738
Parent terms: is a lymphoma cell
Aspect: BrendaTissueOBO

Genes annotated directly: confidence 4, UniProtKB-RC (9):
- CLEC2A (C-type lectin domain family 2 member A)
- CXCL2 (C-X-C motif chemokine ligand 2)
- CXCL3 (C-X-C motif chemokine ligand 3)
- GIMAP5 (GTPase, IMAP family member 5)
- HBEGF (heparin binding EGF like growth factor)
- IL1B (interleukin 1 beta)
- SLA (Src like adaptor)
- SNTB1 (syntrophin beta 1)
- YWHAE (tyrosine 3-monooxygenase/tryptophan 5-monooxygenase activation protein epsilon)
